Organism: Homo sapiens
Source: miEAA, GO Annotations indirect mature

microRNAs (59):
- hsa-miR-320a-3p
- hsa-miR-208b-5p
- hsa-miR-92a-3p
- hsa-miR-181a-5p
- hsa-miR-4323
- hsa-miR-16-5p
- hsa-miR-5589-3p
- hsa-miR-3605-5p
- hsa-miR-3682-3p
- hsa-miR-4758-3p
- hsa-miR-6845-3p
- hsa-miR-642a-5p
- hsa-miR-1182
- hsa-miR-193b-3p
- hsa-miR-324-3p
- hsa-miR-6088
- hsa-miR-1266-5p
- hsa-miR-143-3p
- hsa-miR-642b-3p
- hsa-miR-3620-3p
- hsa-miR-498-5p
- hsa-miR-4659b-3p
- hsa-miR-6760-3p
- hsa-miR-6892-3p
- hsa-miR-532-5p
- hsa-miR-26b-5p
- hsa-miR-155-5p
- hsa-miR-3161
- hsa-miR-335-5p
- hsa-miR-4770
- hsa-miR-4733-3p
- hsa-miR-7112-3p
- hsa-miR-4279
- hsa-miR-512-5p
- hsa-miR-8485
- hsa-miR-422a
- hsa-miR-3064-5p
- hsa-miR-484
- hsa-miR-1255a
- hsa-miR-4659a-3p
- hsa-miR-877-3p
- hsa-miR-423-5p
- hsa-miR-1207-5p
- hsa-miR-6881-3p
- hsa-miR-6776-3p
- hsa-miR-331-3p
- hsa-miR-2276-5p
- hsa-miR-6740-3p
- hsa-miR-208a-5p
- hsa-miR-4712-3p
- hsa-miR-6875-3p
- hsa-miR-138-5p
- hsa-miR-197-3p
- hsa-miR-642a-3p
- hsa-miR-129-5p
- hsa-miR-1226-3p
- hsa-miR-346
- hsa-miR-1255b-5p
- hsa-miR-5683

microRNA set: positive regulation of protein localization to nucleolus (GO:1904751)
